Organism: Homo sapiens
Source: Harmonizome dataset DISEASES Text-mining Gene-Disease Association Evidence Scores 2025
Set type: disease
Association: gene-disease associations from automated text-mining of biomedical literature
Measurement: association by text-mining

Genes (133):
- MNX1 (motor neuron and pancreas homeobox 1)
- NF1 (neurofibromin 1)
- AFP (alpha fetoprotein)
- VANGL1 (VANGL planar cell polarity protein 1)
- NOTCH3 (notch receptor 3)
- ETV3L (ETS variant transcription factor 3 like)
- CELSR1 (cadherin EGF LAG seven-pass G-type receptor 1)
- MORN1 (MORN repeat containing 1)
- SEL1L2 (SEL1L2 adaptor subunit of SYVN1 ubiquitin ligase)
- C14orf119 (chromosome 14 open reading frame 119)
- PTGDS (prostaglandin D2 synthase)
- MESP2 (mesoderm posterior bHLH transcription factor 2)
- MTHFR (methylenetetrahydrofolate reductase)
- SHH (sonic hedgehog signaling molecule)
- SMCO1 (single-pass membrane protein with coiled-coil domains 1)
- NOAZFP (nucleolar atypical zinc finger)
- GRHL3 (grainyhead like transcription factor 3)
- HES7 (hes family bHLH transcription factor 7)
- FZD6 (frizzled class receptor 6)
- DRC5 (dynein regulatory complex subunit 5)
- CC2D2A (coiled-coil and C2 domain containing 2A)
- MTRR (5-methyltetrahydrofolate-homocysteine methyltransferase reductase)
- PRICKLE1 (prickle planar cell polarity protein 1)
- ZIC2 (Zic family zinc finger 2)
- USP34 (ubiquitin specific peptidase 34)
- TMEM67 (transmembrane protein 67)
- B3GALNT2 (beta-1,3-N-acetylgalactosaminyltransferase 2)
- EOGT (EGF domain specific O-linked N-acetylglucosamine transferase)
- HES3 (hes family bHLH transcription factor 3)
- ALX4 (ALX homeobox 4)
- VANGL2 (VANGL planar cell polarity protein 2)
- POMT1 (protein O-mannosyltransferase 1)
- TMEM216 (transmembrane protein 216)
- DLL3 (delta like canonical Notch ligand 3)
- FBN1 (fibrillin 1)
- PRICKLE4 (prickle planar cell polarity protein 4)
- SHROOM3 (shroom family member 3)
- PRICKLE2 (prickle planar cell polarity protein 2)
- PRICKLE3 (prickle planar cell polarity protein 3)
- GLI3 (GLI family zinc finger 3)
- CEP290 (centrosomal protein 290)
- HEY2 (hes related family bHLH transcription factor with YRPW motif 2)
- NCAPD3 (non-SMC condensin II complex subunit D3)
- MTHFD1L (methylenetetrahydrofolate dehydrogenase (NADP+ dependent) 1 like)
- MAML3 (mastermind like transcriptional coactivator 3)
- FZD3 (frizzled class receptor 3)
- MAML2 (mastermind like transcriptional coactivator 2)
- MAML1 (mastermind like transcriptional coactivator 1)
- RIPPLY2 (ripply transcriptional repressor 2)
- MTHFD1 (methylenetetrahydrofolate dehydrogenase, cyclohydrolase and formyltetrahydrofolate synthetase 1)
- PAX3 (paired box 3)
- XXYLT1 (xyloside xylosyltransferase 1)
- SCRIB (scribble planar cell polarity protein)
- POMT2 (protein O-mannosyltransferase 2)
- PAX1 (paired box 1)
- FZD9 (frizzled class receptor 9)
- LFNG (LFNG O-fucosylpeptide 3-beta-N-acetylglucosaminyltransferase)
- ITIH2 (inter-alpha-trypsin inhibitor heavy chain 2)
- CA5B (carbonic anhydrase 5B)
- AHI1 (Abelson helper integration site 1)
- CA8 (carbonic anhydrase 8 (inactive))
- OR2T2 (olfactory receptor family 2 subfamily T member 2)
- CA13 (carbonic anhydrase 13)
- COL18A1 (collagen type XVIII alpha 1 chain)
- DVL2 (dishevelled segment polarity protein 2)
- TLE4 (TLE family member 4, transcriptional corepressor)
- DVL1 (dishevelled segment polarity protein 1)
- RBPJ (recombination signal binding protein for immunoglobulin kappa J region)
- POMGNT1 (protein O-linked mannose N-acetylglucosaminyltransferase 1 (beta 1,2-))
- CA14 (carbonic anhydrase 14)
- HEY1 (hes related family bHLH transcription factor with YRPW motif 1)
- HEYL (hes related family bHLH transcription factor with YRPW motif like)
- MTR (5-methyltetrahydrofolate-homocysteine methyltransferase)
- FOLR1 (folate receptor alpha)
- ARID5A (AT-rich interaction domain 5A)
- TULP3 (TUB like protein 3)
- AGK (acylglycerol kinase)
- OFD1 (OFD1 centriole and centriolar satellite protein)
- FKTN (fukutin)
- NOTCH2 (notch receptor 2)
- RAD9B (RAD9 checkpoint clamp component B)
- HOXB4 (homeobox B4)
- SULT1C2 (sulfotransferase family 1C member 2)
- FOLR2 (folate receptor beta)
- SNAP29 (synaptosome associated protein 29)
- PJA1 (praja ring finger ubiquitin ligase 1)
- CPLANE1 (ciliogenesis and planar polarity effector complex subunit 1)
- CA5A (carbonic anhydrase 5A)
- KRTAP5-10 (keratin associated protein 5-10)
- PTCH1 (patched 1)
- BHMT (betaine--homocysteine S-methyltransferase)
- ZNF790 (zinc finger protein 790)
- LMBR1 (limb development membrane protein 1)
- CA7 (carbonic anhydrase 7)
- RPGRIP1L (RPGRIP1 like)
- RAB11FIP2 (RAB11 family interacting protein 2)
- HOXD12 (homeobox D12)
- CD34 (CD34 molecule)
- POMK (protein O-mannose kinase)
- TBXT (T-box transcription factor T)
- NOTCH4 (notch receptor 4)
- HES5 (hes family bHLH transcription factor 5)
- PTK7 (protein tyrosine kinase 7 (inactive))
- ARL13B (ARF like GTPase 13B)
- PTPRU (protein tyrosine phosphatase receptor type U)
- GRHL2 (grainyhead like transcription factor 2)
- CHD7 (chromodomain helicase DNA binding protein 7)
- EN2 (engrailed homeobox 2)
- KCP (kielin cysteine rich BMP regulator)
- OR4M2 (olfactory receptor family 4 subfamily M member 2)
- GLDC (glycine decarboxylase)
- RPS7 (ribosomal protein S7)
- ACHE (acetylcholinesterase (Yt blood group))
- LRP6 (LDL receptor related protein 6)
- ATP6V1H (ATPase H+ transporting V1 subunit H)
- CYP26A1 (cytochrome P450 family 26 subfamily A member 1)
- CA6 (carbonic anhydrase 6)
- ENO2 (enolase 2)
- PDZD2 (PDZ domain containing 2)
- CA3 (carbonic anhydrase 3)
- IFITM5 (interferon induced transmembrane protein 5)
- GFAP (glial fibrillary acidic protein)
- IQCK (IQ motif containing K)
- SARDH (sarcosine dehydrogenase)
- TBX6 (T-box transcription factor 6)
- PHACTR4 (phosphatase and actin regulator 4)
- DAG1 (dystroglycan 1)
- DHFR (dihydrofolate reductase)
- OR4N4 (olfactory receptor family 4 subfamily N member 4)
- FGF8 (fibroblast growth factor 8)
- ALDH1A2 (aldehyde dehydrogenase 1 family member A2)
- EFNA5 (ephrin A5)
- SIMC1 (SUMO interacting motifs containing 1)

Gene list: Meningocele
